Tfap2c
Mus musculus, miEAA, TransmiR Transcription factors precursor

microRNAs (563):
mmu-let-7b, mmu-let-7c-2, mmu-let-7e, mmu-let-7f-2, mmu-let-7g, mmu-let-7i, mmu-mir-101a, mmu-mir-101b, mmu-mir-101c, mmu-mir-103-1, mmu-mir-103-2, mmu-mir-106a, mmu-mir-107, mmu-mir-10b, mmu-mir-1190, mmu-mir-1192, mmu-mir-1197, mmu-mir-12180, mmu-mir-12181, mmu-mir-12185, mmu-mir-12186, mmu-mir-12188, mmu-mir-12191, mmu-mir-12192, mmu-mir-12193,
mmu-mir-12194, mmu-mir-12197, mmu-mir-12201, mmu-mir-12202, mmu-mir-12205, mmu-mir-124-2, mmu-mir-1249, mmu-mir-125a, mmu-mir-1264, mmu-mir-126a, mmu-mir-1271, mmu-mir-128-1, mmu-mir-1291, mmu-mir-1298, mmu-mir-1306, mmu-mir-130a, mmu-mir-130b, mmu-mir-132, mmu-mir-135b, mmu-mir-139, mmu-mir-140, mmu-mir-141, mmu-mir-147, mmu-mir-148a, mmu-mir-148b,
mmu-mir-149, mmu-mir-151, mmu-mir-152, mmu-mir-15a, mmu-mir-15b, mmu-mir-16-1, mmu-mir-16-2, mmu-mir-1668, mmu-mir-17, mmu-mir-182, mmu-mir-183, mmu-mir-1843a, mmu-mir-1843b, mmu-mir-185, mmu-mir-186, mmu-mir-188, mmu-mir-1892, mmu-mir-1893, mmu-mir-1898, mmu-mir-18a, mmu-mir-18b, mmu-mir-1901, mmu-mir-1902, mmu-mir-1903, mmu-mir-1904,
mmu-mir-1907, mmu-mir-1911, mmu-mir-1912, mmu-mir-1927, mmu-mir-1929, mmu-mir-1930, mmu-mir-1931, mmu-mir-1932, mmu-mir-1933, mmu-mir-1934, mmu-mir-1936, mmu-mir-1938, mmu-mir-193a, mmu-mir-193b, mmu-mir-1941, mmu-mir-1942, mmu-mir-1943, mmu-mir-1946b, mmu-mir-1947, mmu-mir-1948, mmu-mir-1949, mmu-mir-1950, mmu-mir-1956, mmu-mir-1958, mmu-mir-1960,
mmu-mir-1962, mmu-mir-1966, mmu-mir-1967, mmu-mir-1968, mmu-mir-1970b, mmu-mir-1970c, mmu-mir-1981, mmu-mir-1982, mmu-mir-19a, mmu-mir-19b-1, mmu-mir-19b-2, mmu-mir-1b, mmu-mir-200a, mmu-mir-200b, mmu-mir-200c, mmu-mir-203, mmu-mir-203b, mmu-mir-204, mmu-mir-207, mmu-mir-20a, mmu-mir-20b, mmu-mir-212, mmu-mir-2137, mmu-mir-218-1, mmu-mir-22,
mmu-mir-224, mmu-mir-23b, mmu-mir-24-1, mmu-mir-26a-1, mmu-mir-26a-2, mmu-mir-26b, mmu-mir-27b, mmu-mir-2861, mmu-mir-28a, mmu-mir-299a, mmu-mir-301a, mmu-mir-301b, mmu-mir-3057, mmu-mir-3058, mmu-mir-3060, mmu-mir-3061, mmu-mir-3063, mmu-mir-3064, mmu-mir-3066, mmu-mir-3067, mmu-mir-3068, mmu-mir-3069, mmu-mir-3075, mmu-mir-3076, mmu-mir-3077,
mmu-mir-3079, mmu-mir-3081, mmu-mir-3082, mmu-mir-3084-1, mmu-mir-3084-2, mmu-mir-3086, mmu-mir-3087, mmu-mir-3088, mmu-mir-3089, mmu-mir-3091, mmu-mir-3092, mmu-mir-3093, mmu-mir-3094, mmu-mir-3095, mmu-mir-3097, mmu-mir-30c-1, mmu-mir-30d, mmu-mir-30e, mmu-mir-3101, mmu-mir-3103, mmu-mir-3106, mmu-mir-3108, mmu-mir-3109, mmu-mir-3112, mmu-mir-3113,
mmu-mir-32, mmu-mir-320, mmu-mir-322, mmu-mir-323, mmu-mir-329, mmu-mir-33, mmu-mir-330, mmu-mir-331, mmu-mir-335, mmu-mir-338, mmu-mir-339, mmu-mir-340, mmu-mir-342, mmu-mir-345, mmu-mir-3471-1, mmu-mir-3473a, mmu-mir-3473c, mmu-mir-3473d, mmu-mir-3473e, mmu-mir-3473f, mmu-mir-3473g, mmu-mir-3474, mmu-mir-34b, mmu-mir-34c, mmu-mir-351,
mmu-mir-3535, mmu-mir-3552, mmu-mir-3572, mmu-mir-3618, mmu-mir-362, mmu-mir-363, mmu-mir-375, mmu-mir-378a, mmu-mir-378b, mmu-mir-379, mmu-mir-380, mmu-mir-3960, mmu-mir-3971, mmu-mir-411, mmu-mir-429, mmu-mir-448, mmu-mir-449a, mmu-mir-449b, mmu-mir-449c, mmu-mir-452, mmu-mir-466q, mmu-mir-486a, mmu-mir-486b, mmu-mir-489, mmu-mir-491,
mmu-mir-497b, mmu-mir-500, mmu-mir-501, mmu-mir-503, mmu-mir-504, mmu-mir-5046, mmu-mir-505, mmu-mir-5098, mmu-mir-5100, mmu-mir-5101, mmu-mir-5104b, mmu-mir-5113, mmu-mir-5116, mmu-mir-5122, mmu-mir-5123, mmu-mir-5125, mmu-mir-5126, mmu-mir-5129, mmu-mir-5130, mmu-mir-5131, mmu-mir-5132, mmu-mir-5133, mmu-mir-5134, mmu-mir-5135, mmu-mir-5136,
mmu-mir-532, mmu-mir-546, mmu-mir-5615-1, mmu-mir-5617, mmu-mir-5618, mmu-mir-5619, mmu-mir-5620, mmu-mir-5621, mmu-mir-5622, mmu-mir-5623, mmu-mir-5624, mmu-mir-5627, mmu-mir-568, mmu-mir-5710, mmu-mir-574, mmu-mir-592, mmu-mir-598, mmu-mir-6236, mmu-mir-6241, mmu-mir-6336, mmu-mir-6345, mmu-mir-6349, mmu-mir-6353, mmu-mir-6371, mmu-mir-6374,
mmu-mir-6384, mmu-mir-6387, mmu-mir-6391, mmu-mir-6392, mmu-mir-6399, mmu-mir-6400, mmu-mir-6403, mmu-mir-6407, mmu-mir-6409, mmu-mir-6418, mmu-mir-6516, mmu-mir-652, mmu-mir-653, mmu-mir-6538, mmu-mir-6539, mmu-mir-6541, mmu-mir-6546, mmu-mir-664, mmu-mir-672, mmu-mir-676, mmu-mir-6769b, mmu-mir-677, mmu-mir-681, mmu-mir-687, mmu-mir-6896,
mmu-mir-6897, mmu-mir-6898, mmu-mir-6899, mmu-mir-6900, mmu-mir-6901, mmu-mir-6902, mmu-mir-6904, mmu-mir-6905, mmu-mir-6907, mmu-mir-6908, mmu-mir-6909, mmu-mir-691, mmu-mir-6910, mmu-mir-6911, mmu-mir-6912, mmu-mir-6914, mmu-mir-6915, mmu-mir-6916, mmu-mir-6917, mmu-mir-6918, mmu-mir-6919, mmu-mir-692-2, mmu-mir-692-3, mmu-mir-6920, mmu-mir-6921,
mmu-mir-6922, mmu-mir-6924, mmu-mir-6925, mmu-mir-6926, mmu-mir-6927, mmu-mir-6929, mmu-mir-693, mmu-mir-6930, mmu-mir-6931, mmu-mir-6932, mmu-mir-6933, mmu-mir-6934, mmu-mir-6935, mmu-mir-6936, mmu-mir-6938, mmu-mir-6939, mmu-mir-694, mmu-mir-6940, mmu-mir-6941, mmu-mir-6942, mmu-mir-6943, mmu-mir-6944, mmu-mir-6945, mmu-mir-6946, mmu-mir-6947,
mmu-mir-6948, mmu-mir-695, mmu-mir-6950, mmu-mir-6951, mmu-mir-6953, mmu-mir-6954, mmu-mir-6955, mmu-mir-6956, mmu-mir-6958, mmu-mir-6959, mmu-mir-6962, mmu-mir-6963, mmu-mir-6964, mmu-mir-6965, mmu-mir-6967-1, mmu-mir-6967-2, mmu-mir-6968, mmu-mir-6970, mmu-mir-6971, mmu-mir-6973b, mmu-mir-6975, mmu-mir-6976, mmu-mir-6977, mmu-mir-6979, mmu-mir-6984,
mmu-mir-6986, mmu-mir-6987, mmu-mir-6989, mmu-mir-6990, mmu-mir-6991, mmu-mir-6993, mmu-mir-6994, mmu-mir-6995, mmu-mir-6996, mmu-mir-6997, mmu-mir-6998, mmu-mir-6999, mmu-mir-700, mmu-mir-7000, mmu-mir-7001, mmu-mir-7002, mmu-mir-7003, mmu-mir-7004, mmu-mir-7005, mmu-mir-7006, mmu-mir-7008, mmu-mir-7009, mmu-mir-701, mmu-mir-7011, mmu-mir-7012,
mmu-mir-7013, mmu-mir-7015, mmu-mir-7016, mmu-mir-7017, mmu-mir-7018, mmu-mir-7019, mmu-mir-702, mmu-mir-7020, mmu-mir-7021, mmu-mir-7022, mmu-mir-7023, mmu-mir-7024, mmu-mir-7025, mmu-mir-7026, mmu-mir-7027, mmu-mir-7028, mmu-mir-7029, mmu-mir-7031, mmu-mir-7032, mmu-mir-7033, mmu-mir-7034, mmu-mir-7036a, mmu-mir-7036b, mmu-mir-7037, mmu-mir-7038,
mmu-mir-7039, mmu-mir-704, mmu-mir-7040, mmu-mir-7041, mmu-mir-7042, mmu-mir-7044, mmu-mir-7045, mmu-mir-7046, mmu-mir-7048, mmu-mir-7049, mmu-mir-705, mmu-mir-7050, mmu-mir-7052, mmu-mir-7054, mmu-mir-7056, mmu-mir-7057, mmu-mir-706, mmu-mir-7061, mmu-mir-7063, mmu-mir-7064, mmu-mir-7065, mmu-mir-7067, mmu-mir-7068, mmu-mir-7069, mmu-mir-7070,
mmu-mir-7071, mmu-mir-7073, mmu-mir-7074, mmu-mir-7075, mmu-mir-7077, mmu-mir-7078, mmu-mir-7079, mmu-mir-7080, mmu-mir-7081, mmu-mir-7082, mmu-mir-7083, mmu-mir-7084, mmu-mir-7085, mmu-mir-7087, mmu-mir-7088, mmu-mir-7089, mmu-mir-709, mmu-mir-7090, mmu-mir-7091, mmu-mir-7092, mmu-mir-711, mmu-mir-7115, mmu-mir-7116, mmu-mir-7117, mmu-mir-7118,
mmu-mir-717, mmu-mir-718, mmu-mir-719, mmu-mir-721, mmu-mir-7212, mmu-mir-7219, mmu-mir-7225, mmu-mir-7226, mmu-mir-7227, mmu-mir-7231, mmu-mir-7235, mmu-mir-7236, mmu-mir-7237, mmu-mir-7239, mmu-mir-7240, mmu-mir-744, mmu-mir-7578, mmu-mir-758, mmu-mir-760, mmu-mir-761, mmu-mir-762, mmu-mir-763, mmu-mir-764, mmu-mir-7647, mmu-mir-7648,
mmu-mir-7650, mmu-mir-7651, mmu-mir-7653, mmu-mir-7654, mmu-mir-7655, mmu-mir-7657, mmu-mir-7658, mmu-mir-7659, mmu-mir-7661, mmu-mir-7662, mmu-mir-7663, mmu-mir-7664, mmu-mir-7665, mmu-mir-7666, mmu-mir-7667, mmu-mir-7669, mmu-mir-7670, mmu-mir-7671, mmu-mir-7672, mmu-mir-7674, mmu-mir-7675, mmu-mir-7677, mmu-mir-7682, mmu-mir-7687, mmu-mir-7a-1,
mmu-mir-804, mmu-mir-8090, mmu-mir-8092, mmu-mir-8093, mmu-mir-8094, mmu-mir-8095, mmu-mir-8097, mmu-mir-8098, mmu-mir-8100, mmu-mir-8101, mmu-mir-8102, mmu-mir-8104, mmu-mir-8105, mmu-mir-8106, mmu-mir-8107, mmu-mir-8108, mmu-mir-8109, mmu-mir-8111, mmu-mir-8112, mmu-mir-8114, mmu-mir-8118, mmu-mir-8120, mmu-mir-873a, mmu-mir-876, mmu-mir-877,
mmu-mir-879, mmu-mir-9-1, mmu-mir-9-2, mmu-mir-9-3, mmu-mir-92a-1, mmu-mir-92a-2, mmu-mir-96, mmu-mir-9718, mmu-mir-9769, mmu-mir-98, mmu-mir-99b, mmu-mir-9b-1, mmu-mir-9b-3
